Organism: Homo sapiens
Source: Gene Ontology annotations (part 5 of 12)
Aspect: cellular component
Further genes annotated only to more specific terms: 1052
Evidence codes: EXP inferred from experiment; HDA high-throughput direct assay; IBA biological aspect of ancestor; IC inferred by curator; IDA direct assay; IEA electronic annotation; IGI genetic interaction; IMP mutant phenotype; IPI physical interaction; ISO sequence orthology; ISS sequence or structural similarity; NAS non-traceable author statement; TAS traceable author statement

Genes annotated directly, continued:
- EFNB1: located in, EXP PMID:16930449; IEA
- SMC4: is active in, IBA | located in, TAS PMID:11850403; IEA
- GTF2H2: located in, IDA PMID:27193682; IEA
- NUDT1: located in, IDA PMID:12857738; EXP PMID:7782328; IEA
- PLEKHO1: located in, EXP PMID:10799509; EXP PMID:11827170; EXP PMID:15706351; IEA
- SKIC8: located in, IDA PMID:16024656; IDA PMID:18445686; IDA PMID:20178742; IEA
- TASOR: located in, EXP PMID:26022416; EXP PMID:28581500; IEA
- NOBOX: is active in, IDA PMID:27798098; IBA | located in, IEA
- FBXO28: located in, EXP PMID:27754753; IEA
- CENPC: located in, EXP PMID:17651496; NAS PMID:36085283; IEA
- SUPT5H (SPT5 homolog, DSIF elongation factor subunit): located in, IDA PMID:10075709; IDA PMID:9450929; IEA
- INAVA (innate immunity activator): located in, IMP PMID:28436939; IEA
- TSLIG2: located in, IDA PMID:18445686; NAS PMID:21311021; IEA
- DPM1: located in, HDA (part of sperm) PMID:21630459
- SPIN4: located in, IDA PMID:36927955; IEA
- ARHGAP11A: located in, IDA PMID:31883789; IEA
- BTG1: is active in, IBA | located in, IDA PMID:11420681; IMP PMID:11420681; IDA PMID:9820826
- KPNA7: is active in, IBA | located in, IDA PMID:36647821; IEA
- TMEM72: located in, EXP PMID:37293153; IDA PMID:37293153; IEA
- C20orf204: located in, IDA PMID:33731669
- WDR77: located in, IGI with AR PMID:12972618; EXP PMID:17437848; IDA PMID:21081503; IEA
- SESN1: located in, IDA PMID:9926927; IEA
- OTUB2: located in, HDA (part of sperm) PMID:21630459
- CDKN2B: is active in, IBA | located in, IDA PMID:18564286; IDA PMID:9230210
- ZFHX3 (zinc finger homeobox 3): is active in, IBA | located in, TAS PMID:1719379; IDA PMID:20599712; IDA PMID:24651376; IEA
- H2AB1: is active in, IBA | located in, EXP PMID:20008104; HDA (part of sperm) PMID:21630459; EXP PMID:24336483; IEA
- GATAD2B: located in, IDA PMID:27732854; IDA PMID:28977666; IDA PMID:33283408; IEA
- S100P: located in, IDA PMID:15632002; IEA
- MSH4: is active in, IBA | located in, TAS PMID:9299235; IEA
- HMGB4: is active in, IBA | located in, HDA (part of sperm) PMID:21630459; ISS; IEA
- SAPCD2: located in, EXP PMID:17525738; IEA
- MYPN: located in, EXP PMID:11309420; ISS; IEA
- TAF15 (TATA-box binding protein associated factor 15): is active in, IBA | located in, IDA PMID:19124016; IEA
- MASTL: is active in, IBA | located in, EXP PMID:19460416; IDA PMID:20538976; IDA PMID:20818157; IEA
- PARG: is active in, IBA | located in, EXP PMID:16460818; EXP PMID:21398629; IEA | part of, IDA PMID:9074616
- PDLIM4: located in, IDA PMID:10826496; IDA PMID:21636573; IEA
- MAML1: located in, IDA PMID:11101851; IDA PMID:16510869; IDA PMID:32601208; IDA PMID:9874765; 1 more
- NFATC2: is active in, IBA | located in, IDA PMID:12370307; IDA PMID:12656674; TAS PMID:8668213; IEA
- EEF1D: located in, IDA PMID:21597468; HDA (part of sperm) PMID:21630459; IEA
- PRKAG1 (protein kinase AMP-activated non-catalytic subunit gamma 1): is active in, IBA | located in, IDA PMID:9693118; IEA
- S100A6: is active in, IBA | located in, IDA PMID:10913138
- PGD: located in, HDA (part of sperm) PMID:21630459
- PRICKLE1 (prickle planar cell polarity protein 1): is active in, IBA | located in, IDA PMID:14645515; IDA PMID:16417580; IDA PMID:18922795; IEA
- PCGF1: located in, IDA PMID:21282530; IEA
- MIR9-1: located in, IDA PMID:23985560
- TINCR: located in, EXP PMID:36369429; IEA
- ZNF12 (zinc finger protein 12): is active in, IBA | located in, IDA PMID:16806083; IEA
- TXNL4A: located in, EXP PMID:10610776; EXP PMID:11054566; EXP PMID:20858735; IDA PMID:26912367; 3 more
- INKA1: is active in, IBA | located in, IDA PMID:26607847; IEA
- SPATA31F1 (SPATA31 subfamily F member 1): located in, HDA (part of sperm) PMID:21630459
- SMG6 (SMG6 nonsense mediated mRNA decay factor): located in, IDA PMID:14636577
- BANF1: is active in, IBA | located in, EXP PMID:16495336; IDA PMID:18005698; HDA (part of sperm) PMID:21630459; IDA PMID:22194607; 2 more
- RIPPLY3: is active in, IBA | located in, NAS PMID:10814524; IEA
- CUL4A: is active in, IDA PMID:10585395; IDA PMID:11027288; IBA | located in, NAS PMID:22118460
- MDC1: is active in, IBA | located in, EXP PMID:12475977; EXP PMID:12499369; EXP PMID:12551934; EXP PMID:12607003; 11 more
- BANF2: is active in, IBA | located in, HDA (part of sperm) PMID:21630459; IEA
- PRKX: located in, IDA PMID:10026146; IDA PMID:16491121; IDA PMID:21684272; IEA
- FAN1: is active in, IBA | located in, IDA PMID:20603015; IDA PMID:20603016; IDA PMID:20603073; EXP PMID:20671156; 2 more
- ID2: is active in, IBA | located in, IC PMID:14627819; IDA PMID:16311606; ISS; IEA
- CSTF1: located in, EXP PMID:10477523; IEA
- RUVBL2: located in, IDA PMID:10524211; IDA PMID:18026119; IDA PMID:19433865
- LTF: located in, HDA (part of sperm) PMID:21630459; IEA
- FBP1: located in, IMP PMID:25043030
- GADD45B: is active in, IBA | located in, IDA PMID:9827804; IEA
- TTI1 (TELO2 interacting protein 1): located in, NAS PMID:20810650
- FOXP2: is active in, IBA; IEA | located in, IDA PMID:25027557; IEA
- MCIDAS: is active in, IC PMID:35087169; IBA | located in, IDA PMID:21543332; IDA PMID:25048963; IEA
- SSNA1: located in, TAS PMID:9430706; IEA
- TRAF4: located in, IDA PMID:18087216; EXP PMID:32268273; TAS PMID:7592751; IEA
- MRE11: located in, EXP PMID:10783165; TAS PMID:10802669; NAS PMID:18171670; EXP PMID:26215093; 1 more
- PRDM15: is active in, IBA | located in, IDA PMID:15904895; IEA
- RUNX3: is active in, IBA | located in, IDA PMID:20100835; IDA PMID:20599712; IEA
- PRR11 (proline rich 11): is active in, IBA | located in, IDA PMID:23246489; IEA
- ILF2: located in, IDA PMID:21123651; EXP PMID:31878072; IDA PMID:7519613; IEA
- MCM3AP: is active in, IBA | located in, EXP PMID:12226073; HDA PMID:16780588; EXP PMID:21195085; TAS PMID:9712829; 1 more
- PPM1E: is active in, IBA | located in, EXP PMID:15496589; EXP PMID:16269004; IEA
- UBA52: is active in, IBA | located in, HDA (part of sperm) PMID:21630459; IEA
- SELENBP1: located in, EXP PMID:14991897; IEA
- FBH1: is active in, IBA | located in, IDA PMID:19736316; EXP PMID:23677613; IEA
- PRMT2 (protein arginine methyltransferase 2): is active in, IBA | located in, IDA PMID:11513728; IDA PMID:17587566; EXP PMID:22093364; IEA
- EVC2: located in, HDA (part of sperm) PMID:21630459; ISS; IEA
- CCNC: is active in, IC PMID:25344755; IBA | located in, IEA
- NUAK1: located in, IDA PMID:21317932; IEA
- BAG3: is active in, IBA | located in, IDA PMID:26159920; IEA
- SLFN12: located in, IEA | part of, IDA PMID:35104454
- USF1: is active in, IBA | located in, IDA; IDA PMID:15358760; IDA PMID:18234320; IDA PMID:2249772; 2 more
- STK17A: is active in, IBA | located in, IDA PMID:9786912; IEA
- LSM6: located in, EXP PMID:10523320; IDA PMID:26912367; EXP PMID:28781166; NAS PMID:30975767; 1 more
- HSPA2: is active in, IBA | located in, HDA (part of sperm) PMID:21630459
- SPATA31H1: located in, HDA (part of sperm) PMID:21630459
- TP53INP1: is active in, IBA | located in, IDA PMID:22470510; IEA
- MYRF: is active in, IBA | located in, EXP PMID:23966832; ISS; IEA
- PHC3: is active in, IBA | located in, IDA PMID:17001316; IDA PMID:21282530; IEA
- CYB5R2: located in, HDA (part of sperm) PMID:21630459
- CELF4: is active in, IBA | located in, IDA PMID:11158314; IEA
- NR1H2 (nuclear receptor subfamily 1 group H member 2): is active in, IBA | located in, IDA PMID:12393874; IEA
- AKIRIN2 (akirin 2): is active in, IDA PMID:34711951; IBA; IEA | located in, IDA PMID:18066067; IEA
- SIRT2: is active in, IBA | located in, EXP PMID:12697818; IDA PMID:15213244; EXP PMID:16079181; IDA PMID:16648462; 6 more
- PSMG2: is active in, IBA | located in, HDA (part of sperm) PMID:21630459; ISS; IEA
- RNF40: is active in, IBA | located in, IDA PMID:10944455; IDA PMID:16307923; IEA
- WRNIP1: is active in, IBA | located in, IDA PMID:17888034; EXP PMID:18842586; ISS; IEA
- SOX15 (SRY-box transcription factor 15): is active in, IBA | located in, NAS PMID:8332506; IEA
- NACC1: is active in, IBA | located in, IDA PMID:17391728; IEA
- UBXN2A: is active in, IBA | located in, IDA PMID:24625977; IEA
- ZBTB40: is active in, IBA | located in, IDA PMID:15302935; IEA
- RBMX2: located in, IDA PMID:29360106; EXP PMID:29361316; NAS PMID:31744343; IEA
- ZNF174 (zinc finger protein 174): is active in, IBA | located in, NAS PMID:7673192; IEA
- POLE4: is active in, IBA | located in, TAS PMID:10801849; IEA
- RD3: located in, EXP PMID:26100624; IDA PMID:29030614; IEA
- HSPB2: is active in, IBA | located in, IDA PMID:19464326; IEA
- KRR1: located in, EXP PMID:7724608; IEA
- C9orf78: located in, IDA PMID:35167828; IEA
- HNF4A: is active in, IBA | located in, IDA PMID:14563941; IDA PMID:15574752; IDA PMID:7615825; IEA
- TASL: located in, EXP PMID:31092820; IEA
- SSRP1: located in, EXP PMID:10421373; EXP PMID:22002106; IDA PMID:9489704; IEA
- RARB: is active in, IBA | located in, IDA PMID:18845237; EXP PMID:28167758; IEA
- PAWR: is active in, IBA | located in, IDA PMID:14627703; TAS PMID:8943350; IEA
- KNSTRN (kinetochore localized astrin (SPAG5) binding protein): located in, EXP PMID:24718257; IEA
- PARP3: located in, EXP PMID:16924674; IEA
- DND1: is active in, IBA | located in, IDA PMID:18155131; IEA
- YWHAB: located in, IDA PMID:31906564
- SNUPN (snurportin 1): located in, EXP PMID:10209022; EXP PMID:15920472; IMP PMID:38413582; IEA
- PYDC1: located in, IDA PMID:12656673; IEA
- SOX12: is active in, IBA | located in, EXP PMID:9215677; IEA
- TBPL2: located in, IDA PMID:14634207; IEA
- RBX1: is active in, IC PMID:11027288; IDA PMID:11027288; IC PMID:20870715; IC PMID:27626656; 1 more | located in, NAS PMID:22118460; IEA
- NKX2-6: is active in, IBA | located in, IC PMID:15649947; IEA
- SF3B5: located in, IDA; IDA PMID:27720643; IDA PMID:28541300; IDA PMID:28781166; 4 more
- GTF2I: is active in, IBA | located in, IDA PMID:19242469; IEA
- PYDC2: located in, IDA PMID:17178784; IDA PMID:17339483; IEA
- C2CD4B: located in, NAS PMID:15527968; IEA
- CCNDBP1: is active in, IBA | located in, IDA PMID:12437976; IEA
- NFYC: is active in, IBA | located in, IDA PMID:15243141; IDA PMID:15964792; IEA
- DCXR (dicarbonyl and L-xylulose reductase): located in, HDA (part of sperm) PMID:21630459
- IGHMBP2 (immunoglobulin mu DNA binding protein 2): is active in, IBA | located in, IDA PMID:19299493; IEA
- PPIL1: located in, EXP PMID:11991638; IDA PMID:28076346; EXP PMID:28502770; IEA
- UBN1: is active in, IBA | located in, IDA PMID:10725330
- CEP112: located in, EXP PMID:39349455; IEA
- CHTF18 (chromosome transmission fidelity factor 18): is active in, IBA | located in, NAS PMID:38669181; IEA
- ATF7: is active in, IBA | located in, IDA PMID:17264123; NAS PMID:20102225; NAS PMID:23661758; NAS PMID:8288576; 1 more
- ATOH7: is active in, IBA | located in, IDA PMID:31696227; IEA
- IKZF1: located in, EXP PMID:17135265; IDA PMID:21548011; IDA PMID:22106042; IEA
- PCBD1: located in, EXP PMID:24204001; IEA
- UBL4A: located in, IDA PMID:21636303; IEA
- CBX7: located in, IDA PMID:21282530; IEA
- NOTCH1: located in, TAS PMID:10713164; IDA PMID:32601208; ISS; ISS (part of aortic valve; part of cardiac valve cell); 1 more
- HMGB2 (high mobility group box 2): is active in, IBA | located in, IDA PMID:11909973; EXP PMID:12925773; EXP PMID:23877675; IDA PMID:8339930; 1 more
- NFS1 (NFS1 cysteine desulfurase): is active in, IBA | located in, IDA PMID:16847322; EXP PMID:19454487; IDA PMID:23593335; TAS PMID:9885568; 1 more
- EML3: located in, IDA PMID:18445686; IEA
- PPIA: is active in, IBA | located in, HDA PMID:16780588; IDA PMID:25678563; EXP PMID:29551599; IEA
- AARSD1: located in, HDA (part of sperm) PMID:21630459
- CENPU: is active in, IBA | located in, NAS PMID:36085283; IEA
- RARG (retinoic acid receptor gamma): is active in, IBA | located in, IDA PMID:18845237; EXP PMID:28167758; IEA; ISS
- KLHL31: is active in, IBA | located in, IDA PMID:18719355; IEA
- OTUD5: located in, IDA PMID:33523931; IEA
- DHX15: located in, EXP PMID:12458796; TAS PMID:9388478; IEA
- NTMT2: located in, IDA PMID:24090352; IEA
- NASP (nuclear autoantigenic sperm protein): located in, NAS PMID:30177573; NAS PMID:34819355; NAS PMID:35489058; ISS; 1 more
- CCNF: is active in, IBA | located in, EXP PMID:10716937; IDA PMID:20596027; EXP PMID:22632967; EXP PMID:26818844; 2 more
- AXIN2: is active in, IBA | located in, IDA PMID:12072559; IDA PMID:21383061
- MED27: located in, EXP PMID:10882111; IDA PMID:24882805; IDA PMID:9989412; IEA
- PPP1R13L: located in, TAS PMID:10336463; EXP PMID:15489900; IEA
- SLC30A9: located in, IDA PMID:10409434; IEA
- LDHC: located in, HDA (part of sperm) PMID:21630459
- TOMM34: located in, HDA (part of sperm) PMID:21630459
- FIGNL1: is active in, IBA | located in, EXP PMID:23754376; ISS; IEA
- MESP1: is active in, IBA | located in, IC PMID:18297060; IEA
- DUX4L9: is active in, IBA | located in, IDA PMID:19829708; IDA PMID:26816005; EXP PMID:36882853; IEA
- KAT14 (lysine acetyltransferase 14): located in, IPI with CSRP2 PMID:10924333; IEA
- PHF7: is active in, IBA | located in, HDA (part of sperm) PMID:21630459; IEA
- PTPMT1: located in, HDA (part of sperm) PMID:21630459
- UBE2T: located in, TAS PMID:17938197; EXP PMID:19887602; IEA
- VDAC2: located in, HDA (part of sperm) PMID:21630459
- HIRIP3: is active in, IBA | located in, IDA PMID:17391060; IDA PMID:38334665; TAS PMID:9710638; IEA
- ADPRS: is active in, IBA | located in, EXP PMID:17991898; IDA PMID:30045870; IDA PMID:34479984; IEA
- PLD4: located in, ISS; IEA | part of, ISS
- NKX2-1: is active in, IBA | located in, IDA (part of epithelial cell of lung) PMID:7713914; IDA (part of epithelial cell of lung) PMID:8675988; ISS; IEA
- FOXI1: is active in, IBA | located in, IC PMID:19214237; IEA
- EHMT2 (euchromatic histone lysine methyltransferase 2): is active in, IBA | located in, EXP PMID:11316813; IDA PMID:19144645; IEA; ISS
- MEPCE: located in, IDA PMID:19906723; IDA PMID:28254838; IEA
- TSSC4: is active in, IDA PMID:34131137 | located in, IEA
- UXT: is active in, IDA PMID:33010352 | located in, EXP PMID:11854421; IDA PMID:12762840; EXP PMID:17620405; EXP PMID:21307340; 3 more
- PMS2: located in, IC PMID:10871409; IPI PMID:16873062; IDA PMID:23709753; EXP PMID:30653781; 1 more
- CNOT2: located in, NAS PMID:10637334; IEA
- RALGDS: located in, IDA (part of intestinal epithelial cell) PMID:22797597; ISS; IEA
- DHX36: is active in, IBA | located in, IDA PMID:14731398; IDA PMID:18279852; IDA PMID:18854321; IEA
- GNPDA2: located in, HDA (part of sperm) PMID:21630459
- MCM8: is active in, IBA | located in, EXP PMID:12527764; EXP PMID:18072282; IDA PMID:23401855; EXP PMID:26215093; 3 more
- BOLA2: is active in, IBA | located in, IDA PMID:22746225; NAS PMID:32910989; IEA
- HAND1: is active in, IBA | located in, IDA PMID:11802795; IEA
- H4C7 (H4 clustered histone 7): is active in, IBA | located in, HDA (part of sperm) PMID:21630459; IEA
- NOL9: is active in, IBA | located in, IDA PMID:35355014; ISS; IEA
- VDAC3 (voltage dependent anion channel 3): located in, HDA (part of sperm) PMID:21630459
- NAA30: located in, IDA PMID:25732826; IEA
- FYRD1: is active in, IBA | located in, IDA PMID:17110379; IEA
- TADA1: located in, IDA PMID:11564863; IEA
- MTCH2 (mitochondrial carrier 2): located in, HDA (part of sperm) PMID:21630459
- CYCS: located in, IDA; HDA (part of sperm) PMID:21630459
- IFI35: is active in, IBA | located in, IDA PMID:10950963; EXP PMID:26342464; IDA PMID:8288566; IEA
- H3C13: is active in, IBA | located in, HDA (part of sperm) PMID:21630459; IDA PMID:21636898; IEA
- ZNF35: is active in, IBA | located in, IDA PMID:20186958; IEA
- LARP6: is active in, IBA | located in, IDA PMID:21746880; IEA
- KLF1: is active in, IBA | located in, IDA PMID:21055716; IDA PMID:25585695; IEA
- CSTB: located in, IDA PMID:11139332; IEA
- ZNF10: is active in, IBA | located in, IDA PMID:23665872; IEA
- MAP2K6: located in, EXP PMID:9768359; IEA
- ODF1: located in, HDA (part of sperm) PMID:21630459
- ADAT2: is active in, IBA | located in, EXP PMID:25916855; IEA
- INO80: located in, IDA PMID:16298340; IDA PMID:18026119; EXP PMID:20237820; EXP PMID:20971067; 1 more
- RANBP1: located in, TAS PMID:16130169
- MITF: is active in, IDA PMID:16822840; IDA PMID:36608670; IBA | located in, NAS PMID:10578055; IDA PMID:27889061; IDA PMID:28842328; NAS PMID:9647758; 1 more
- ASAH1: located in, IDA PMID:22927646; IEA
- FBXO38: is active in, IBA | located in, IDA PMID:24207122; ISS; IEA
- H2AC1: is active in, IBA | located in, HDA (part of sperm) PMID:21630459; IEA
- CBX6: located in, EXP PMID:18927235; IDA PMID:21282530; IEA
- MAT2B: located in, IDA; HDA (part of sperm) PMID:21630459
- FLT4: located in, EXP PMID:16452200; IEA
- PSMC5: located in, HDA (part of sperm) PMID:21630459; IDA PMID:9927201; IEA
- ALYREF: is active in, IBA | located in, EXP PMID:19324961; IDA PMID:28418038; IEA
- FBXO45: located in, EXP PMID:26068074; IEA
- PNRC2: is active in, IBA | located in, IDA PMID:19150429; IEA
- POLR1A: located in, NAS PMID:23150253; IEA
- RBMY1B: located in, TAS PMID:9598316; IEA
- PABPC4: is active in, IBA | located in, IDA PMID:21940797
- SMN1: is active in, IBA | located in, IDA PMID:11283611; IEA
- KCTD15: located in, EXP PMID:38113115; IEA
- STN1: located in, IDA PMID:19854130; ISS; IEA
- KANSL2 (KAT8 regulatory NSL complex subunit 2): located in, EXP PMID:20018852; IEA
- ZNF281: is active in, IBA | located in, IDA PMID:10448078; IEA
- FOSL2: is active in, IC PMID:16327802; IBA | located in, NAS PMID:20102225; TAS PMID:8954781; ISS; IEA
- SAMSN1: is active in, IBA | located in, IDA PMID:11594764; IEA
- FOXA3: is active in, IBA | located in, TAS PMID:7739897; IEA
- MSH2: is active in, IBA | located in, EXP PMID:24882211; IDA PMID:26300262; IEA
- TEKT2: located in, HDA (part of sperm) PMID:21630459
- FOXP1: is active in, IBA | located in, IDA PMID:25027557; IDA PMID:26647308; IEA
- SERBP1: is active in, IBA | located in, EXP PMID:12505151; IDA PMID:16879614; EXP PMID:28695742; IEA
- SMARCAL1: located in, EXP PMID:18805831; IDA PMID:18974355; EXP PMID:19793862; EXP PMID:19793863; 1 more
- SRP54: located in, IDA PMID:18089836
- NCAPD3: located in, EXP PMID:14532007; IEA
- TRIP6: located in, IDA PMID:10826496; EXP PMID:16624523; IEA
- CREB3L3: is active in, IBA | located in, IDA (existence overlaps response to endoplasmic reticulum stress) PMID:16469704; EXP PMID:30389664; IEA
- INTS14: is active in, IDA PMID:39032490 | located in, NAS PMID:32647223; IEA
- H1-4: is active in, IBA | located in, IDA PMID:17540172; EXP PMID:38530350; EXP PMID:40240600; IEA
- RAD21L1: located in, NAS PMID:32409525; ISS; IEA
- BLZF1: located in, EXP PMID:11056056; IDA PMID:9129147
- NAA10: located in, EXP PMID:12464182; IDA PMID:15496142; IDA PMID:25732826; TAS PMID:7981673; 1 more
- CHMP4B: located in, IDA (part of neuron) PMID:21975012
- FASLG: located in, IDA PMID:17557115; IEA
- RBM4: located in, IDA PMID:16777844; IDA PMID:16907643; IDA PMID:17284590; IEA
- TP53BP2: is active in, IBA | located in, IDA PMID:19377511; IEA
- KLHDC10: located in, EXP PMID:23102700; IEA
- POLR1H: located in, NAS PMID:23150253
- UBQLN2: located in, EXP PMID:9853615; IEA
- PPP2R5A: is active in, IBA | located in, EXP PMID:8703017; IEA
- INTS12: is active in, IDA PMID:39032490 | located in, IDA PMID:23904267; NAS PMID:32647223; IEA
- MSRA: located in, EXP PMID:16364291; IDA PMID:16364291; IEA
- PLSCR1: located in, IDA PMID:12564925; EXP PMID:16091359; IDA PMID:20870722; EXP PMID:22789739; 4 more
- ATXN7: is active in, IBA | located in, TAS PMID:10441328; EXP PMID:12533095; EXP PMID:16314424; IDA PMID:22100762; 1 more
- PARP15: is active in, IBA | located in, IC PMID:16061477; IEA
- ZNF300: is active in, IBA | located in, IDA PMID:23665872; IEA
- EXOSC5: located in, IDA PMID:20531386; IEA
- CALCOCO2: located in, TAS PMID:7540613
- F8A1: located in, IDA; EXP PMID:16476778; IEA
- CIPC: is active in, IBA | located in, EXP PMID:26657846; ISS; IEA
- PARL: located in, EXP PMID:17116872; IEA
- TRAF6: located in, IDA PMID:18093978; IDA PMID:39920527; IEA
- MBD3: located in, IDA PMID:15701600; EXP PMID:16428440; IDA PMID:20523938; IDA PMID:28977666; 2 more
- SPANXB1: located in, TAS PMID:10906052; HDA (part of sperm) PMID:21630459; IEA
- TAF7 (TATA-box binding protein associated factor 7): is active in, IDA PMID:29203640 | located in, EXP PMID:23332750; ISS; IEA
- BAZ1B (bromodomain adjacent to zinc finger domain 1B): located in, EXP PMID:11980720; EXP PMID:15543136; EXP PMID:16603771; IDA PMID:25593309; 1 more
- ELK3: is active in, IDA PMID:12933792; IBA | located in, IEA
- MYO6: located in, IDA PMID:16507995; EXP PMID:16949370; IEA
- ZNF462: is active in, IBA | located in, EXP PMID:20219459; EXP PMID:21570965; IEA
- DTWD2: located in, EXP PMID:31804502; IDA PMID:31804502; IEA
- FER: located in, IDA PMID:19147545; IEA
- TELO2: located in, NAS PMID:20810650; IDA PMID:20864032; IEA
- SNRPB2: located in, IDA PMID:28076346; EXP PMID:28502770; IDA PMID:28781166; NAS PMID:30975767; 2 more
- USP1 (ubiquitin specific peptidase 1): is active in, IBA | located in, IDA; EXP PMID:15694335; IDA PMID:18082604; IEA
- NFKBIZ (NFKB inhibitor zeta): is active in, IBA | located in, EXP PMID:16513645; IEA
- BRCC3: located in, IDA PMID:14636569; IDA PMID:19202061; EXP PMID:19261748; EXP PMID:19261749; 5 more
- RBM27: is active in, IBA | located in, NAS PMID:35048984
- AHNAK: is active in, IBA | located in, NAS PMID:1608957; IEA; ISS (part of myotube) PMID:21940993
- E2F1: is active in, IDA PMID:28992046 | located in, IDA PMID:12717439; IDA PMID:1531329; IDA PMID:20040599; IEA
- MAD2L1: located in, IDA PMID:18981471; IDA PMID:19010891; IDA PMID:20870947; IEA
- TRIM21: located in, EXP PMID:17156811; IDA PMID:18845142; IEA
- DUS1L: located in, IDA PMID:39354220; IEA
- PPP2R3C: located in, EXP PMID:15820313; IEA
- MAPK1: is active in, IBA | located in, HDA PMID:16791210; IDA PMID:18794356; TAS PMID:19565474; IDA PMID:32721402; 1 more
- SMC3: located in, NAS PMID:32409525; ISS; IEA
- ZEB1: is active in, IBA | located in, IDA PMID:20418909; IDA PMID:23814079; IDA PMID:25190660; IEA
- PTPN2: is active in, IBA | located in, IDA PMID:12612081; IDA PMID:7593185; IEA
- POLN (DNA polymerase nu): located in, IDA PMID:12794064; IEA
- COMMD5: is active in, IBA | located in, EXP PMID:21778237; IEA
- RANGRF: is active in, IBA | located in, IDA PMID:11290418; HDA (part of sperm) PMID:21630459; IEA
- KAT6A: is active in, IBA | located in, IDA PMID:11742995; IDA PMID:18794358; IEA
- PCF11: is active in, IDA PMID:29196535 | located in, IEA
- DHX35: located in, IDA PMID:39037956; IEA
- DNAJB8: is active in, IBA | located in, IDA PMID:21231916; HDA (part of sperm) PMID:21630459
- FUNDC2: located in, HDA (part of sperm) PMID:21630459; IEA
- MALAT1: located in, IDA PMID:23985560
- ARMC12: is active in, IBA | located in, HDA (part of sperm) PMID:21630459; IDA PMID:30026490; IEA
- NSG1: located in, TAS PMID:9013775
- EPC1: located in, IDA PMID:10976108; NAS PMID:14966270; IDA PMID:17192267; IEA
- USP51: is active in, IC PMID:34188037
- SMAD6: is active in, IDA PMID:19561075 | located in, IDA PMID:16491121; IEA
- TCF20 (transcription factor 20): is active in, IBA | located in, IDA PMID:10995766; IEA
- WBP2 (WW domain binding protein 2): is active in, IBA | located in, IDA PMID:21642474; IEA
- REEP6: located in, HDA (part of sperm) PMID:21630459
- SUDS3: located in, IDA PMID:21239494; NAS PMID:28554894; IEA
- DUT: is active in, IDA PMID:8631816 | located in, IDA PMID:8631816; TAS PMID:8631816; EXP PMID:9070952; IEA
- PLEKHG4B: located in, IDA PMID:33310911; IEA
- HSPB1: is active in, IBA | located in, IDA PMID:19464326; IEA
- SIAH2: located in, EXP PMID:22878263; IEA
- NUCKS1: located in, IDA PMID:11298763; IDA PMID:17604136; IDA PMID:25116364; IDA PMID:26323318; 1 more
- FOXK2: is active in, IBA | located in, IC PMID:1909027; IDA PMID:20810654; EXP PMID:24748658; EXP PMID:25805136; 2 more
- GCKR: located in, EXP PMID:10456334; IEA
- HPD: located in, IDA PMID:41317403; IEA
- MYF6: is active in, IBA | located in, TAS PMID:2311584; IEA
- CREB3L1: is active in, IBA | located in, EXP PMID:24079343; IDA PMID:25310401; ISS (existence overlaps response to endoplasmic reticulum stress); ISS; 1 more
- PER3: is active in, IBA | located in, IDA PMID:26903630; IEA
- DYNLL1: located in, IDA PMID:15891768; IEA
- NCOR2: located in, EXP PMID:10097068; IDA PMID:10097068; IDA PMID:12628926; IC PMID:18052923; 1 more
- BIN1: located in, IDA (part of brain) PMID:25051234; IDA PMID:8782822; IEA
- NUFIP2: located in, IDA PMID:12837692; IDA PMID:26184334; IEA
- UBA5: located in, EXP PMID:18442052; IEA
- PSMB4: is active in, IDA PMID:34711951; IBA | located in, EXP PMID:12181345; TAS PMID:16130169; HDA (part of sperm) PMID:21630459; NAS PMID:32134919; 3 more
- RPL13A: located in, HDA (part of sperm) PMID:21630459
- CGAS: is active in, IDA PMID:38418882; IBA | located in, EXP PMID:29263269; IDA PMID:29937271; EXP PMID:30270045; IDA PMID:30356214; 11 more
- MMP3 (matrix metallopeptidase 3): located in, EXP PMID:35940311; IEA
- ELOF1: is active in, IDA PMID:34108662 | located in, IEA
- COPS9: located in, IDA PMID:26456823; IEA
- MACC1: is active in, IDA PMID:19098908; IBA | located in, IEA
- POLI: located in, EXP PMID:12606586; IEA
- BEX4: is active in, IBA | located in, IDA PMID:27512957; IEA
- NEK6: located in, IDA PMID:12054534; IEA
- PLSCR4: located in, IDA PMID:21690087; IEA
- H2AC6: is active in, IBA | located in, IDA PMID:16319397; IDA PMID:16457589; HDA (part of sperm) PMID:21630459; IEA
- RNPC3: located in, IDA PMID:18559850; IEA
- TIAL1: located in, EXP PMID:10613902; ISS; IEA
- PDHA2: located in, HDA (part of sperm) PMID:21630459
- GINS1: located in, IDA PMID:10942595; NAS PMID:17467990; IDA PMID:22474384; IEA
- FANCC: located in, TAS PMID:9398857; IEA
- CAPZA3: located in, HDA (part of sperm) PMID:21630459
- FAM107A: located in, IDA PMID:10564580; EXP PMID:11256614; IDA PMID:20543869; IDA PMID:28604741; 1 more
- TDP2: located in, EXP PMID:12743594; IDA PMID:22908287; IEA
- CSRP2: is active in, IBA | located in, NAS PMID:8626582; IEA
- CTDSPL2: located in, IDA PMID:28851713; IEA
- LRP1 (LDL receptor related protein 1): located in, EXP PMID:12888553; IEA
- TASOR2: is active in, IDA PMID:39013473; IDA PMID:39489739 | located in, IEA
- SNAI1 (snail family transcriptional repressor 1): is active in, IBA | located in, IDA PMID:15448698; EXP PMID:15833848; IDA PMID:19955572; EXP PMID:20389281; 8 more
- FTSJ1: located in, IDA PMID:32558197; IEA
- ZC3H11A: is active in, IBA | located in, EXP PMID:29610341; IEA
- MGRN1: located in, IDA PMID:17229889; EXP PMID:19737927; IDA PMID:19737927; IEA
- MLX: is active in, IBA | located in, NAS PMID:10593926; IDA PMID:10918583; NAS PMID:11073985; NAS PMID:17148476; 1 more
- ZNF423: is active in, IBA | located in, IDA PMID:10660046; IEA
- SENP7: is active in, IBA | located in, IDA
- PFDN5: located in, TAS PMID:9792694; IEA
- CDKN2A: is active in, IBA | located in, IDA PMID:16243918; IDA PMID:11800646; IEA
- NR5A2: is active in, IDA PMID:28642062 | located in, IDA PMID:15143342; IDA PMID:15205472; IEA
- NBN: located in, EXP PMID:10783165; IDA PMID:10888888; NAS PMID:18171670; EXP PMID:26215093; 1 more
- YWHAQ: located in, IDA PMID:31906564
- ARX: is active in, IBA | located in, IDA PMID:22194193; IDA PMID:31691806; IEA
- METTL14: is active in, IBA | located in, IDA PMID:24316715; IPI PMID:24316715; IDA PMID:26458103; IDA PMID:29348140; 2 more
- LATS2 (large tumor suppressor kinase 2): is active in, IBA | located in, IDA PMID:10673337; NAS PMID:10673337; IEA
- IRS1: located in, EXP PMID:19639489; ISS; IEA
- DNAJB2: located in, EXP PMID:12754272; IDA PMID:12754272; IDA PMID:21231916; IDA PMID:28031292; 1 more
- STAP1: located in, IDA PMID:17936702; IEA
- HEYL: is active in, IBA | located in, IDA PMID:21454491; IEA
- ACTL6B: located in, IDA PMID:10380635; NAS PMID:26601204; IEA
- APLP2: located in, IDA PMID:7702756; IEA
- MCM10 (minichromosome maintenance 10 replication initiation factor): located in, IDA PMID:11095689; IMP PMID:32865517; IEA
- CREB5: is active in, IBA | located in, IC PMID:8378084; IEA
- NR2F2: is active in, IBA | located in, IDA PMID:19210544; IEA
- PDS5A: is active in, IBA | located in, EXP PMID:11076961; EXP PMID:15019998; IEA
- HIVEP1: is active in, IBA | located in, IDA PMID:19732766; TAS PMID:2106471; IEA
- FOSB: is active in, IBA | located in, IDA (part of CD8-positive, alpha-beta regulatory T cell) PMID:22387553; ISS; IEA
- LDOC1 (LDOC1 regulator of NFKB signaling): located in, TAS PMID:10403563; IEA
- NAB1: is active in, IBA | located in, NAS PMID:8668170; IEA
- MBD5: is active in, IBA | located in, IDA PMID:20700456; EXP PMID:24634419; IEA
- CBX8: located in, IDA PMID:21282530; IEA
- TBX22: is active in, IBA | located in, IDA PMID:17846996; IEA
- NR1H3: is active in, IBA | located in, IDA PMID:25661920; TAS PMID:7744246; IEA
- RRP1: is active in, IBA | located in, TAS PMID:9192856
- GPC4: located in, HDA (part of sperm) PMID:21630459
- TGS1: is active in, IBA | located in, IDA PMID:12943661
- IRF2BP2: is active in, IBA | located in, IDA PMID:12799427; IEA
- USP39: is active in, IBA | located in, IDA PMID:11350945; IDA PMID:26912367; NAS PMID:30975767; EXP PMID:33127822; 2 more
- KBTBD6: located in, IDA PMID:25684205; IEA
- GADD45GIP1: located in, EXP PMID:12482659; IEA
- CDK2: is active in, IBA | located in, IDA PMID:10767298; IEA
- GON7: located in, IDA PMID:27903914; IEA
- PKDREJ: located in, IDA PMID:31429579; IEA

GO term: nucleus
A membrane-bounded organelle of eukaryotic cells in which chromosomes are housed and replicated. In most cells, the nucleus contains all of the cell's chromosomes except the organellar chromosomes, and is the site of RNA synthesis and processing. In some species, or in specialized cell types, RNA metabolism or DNA replication may be absent.
Identifier: GO:0005634
Synonyms: cell nucleus
Parent terms: is a intracellular membrane-bounded organelle
Child terms with annotated genes: nuclear envelope (464); nuclear microtubule (1); nuclear lumen (4327); nuclear inclusion body (12); germ cell nucleus (33); megasporocyte nucleus (2); pronucleus (16); nuclear protein-containing complex (1490)
